# PMC5028058-pone.0163054.s003.docx-1-Up-regulated

Organism: Homo sapiens
Source: Enrichr library Rummagene signatures
Set type: gene sets mined from supplementary tables of open-access papers
Resource: https://rummagene.com/

Labelled up (82):
MUC1, LCE1E, NIPAL4, IRAK2, MCHR1, GGT6, HES2, H2BC13, HAP1, CFAP92, MAP1LC3A, GRHL3, GJB4, GSDMA, H2AC4, ISYNA1, ID2, GRB7, LBH, KLK11, LIF, SLC52A2, NFKBIA, KRT13, H1-0,
IRF6, HCAR2, H2AC25, GIPR, KRT80, IL1B, HSPB8, GLS2, IRF5, HSD17B14, HBEGF, NFKBIZ, HAPLN3, KRT33A, LCE1B, MXD1, LYPD5, ICAM1, HBP1, KRT19, IL23A, KRT15, HMOX1, KCNN4, GPRC5A,
IL1RN, LCE1C, GLRX, INPP5J, MYBPHL, KLRG2, KLK10, H2AC8, KLHL24, H1-2, NDRG4, MDM2, IL36RN, SLC52A1, LACC1, HCAR3, ISG20, HDAC9, ITPKC, KCTD11, GPR37, HEPHL1, H2BC5, HSD3B7, GREB1,
HDAC5, LCN2, NCF2, GPRASP1, KRT7, MXD4, ATOSA

Study: PMC5028058
